# bone trabecula morphogenesis

Organism: Rattus norvegicus
Source: Gene Ontology annotations
Aspect: biological process
Evidence codes: IEA electronic annotation; ISO sequence orthology

The process of shaping a trabecula in bone. A trabecula is a tissue element in the form of a small beam, strut or rod.

Genes annotated directly (5):
- Sbno2 (strawberry notch homolog 2): acts upstream of or within, ISO
- Vegfa (vascular endothelial growth factor A): acts upstream of or within, ISO
- Fgfr3 (fibroblast growth factor receptor 3): acts upstream of or within, ISO
- Rhoa (ras homolog family member A): involved in, ISO
- Sema4d (semaphorin 4D): involved in, IEA; ISO

Further genes annotated to more specific terms (8):
Col1a1 Enpp1 Fbn2 Mmp2 Msx2 Sfrp1 Thbs3 Wnt10b

Identifier: GO:0061430
Parent terms: is a trabecula morphogenesis
Child terms with annotated genes: bone trabecula formation (9)
